microRNA set: embryo implantation
Species: Homo sapiens
Database: miEAA, miRPathDB GO Biological process mature

microRNAs (12):
hsa-miR-125b-5p, hsa-miR-199a-5p, hsa-miR-203a-3p, hsa-miR-204-5p, hsa-miR-21-5p, hsa-miR-221-3p, hsa-miR-2277-3p, hsa-miR-29b-3p, hsa-miR-448, hsa-miR-451a, hsa-miR-4768-5p, hsa-miR-590-5p
